# diadenosine polyphosphate metabolic process

Organism: Nakaseomyces glabratus CBS 138
Source: Gene Ontology annotations
Aspect: biological process
Evidence codes: IEA electronic annotation

The chemical reactions and pathways involving diadenosine polyphosphate, a derivative of the nucleoside adenosine with phosphate groups attached.

Genes annotated directly (1):
- CAGL0L04422g: acts upstream of or within, IEA

Further genes annotated to more specific terms (1):
- CAGL0G04147g

Identifier: GO:0015959
Synonyms: diadenosine polyphosphate metabolism
Parent terms: is a nucleotide metabolic process
Child terms with annotated genes: diadenosine polyphosphate catabolic process (2)
